Relations of Homo sapiens NAGK in MSigDB transcription factor motif sets, through Pathway Commons

NAGK has its expression controlled by ELK1; SP1; TCF3.